# positive regulation of protein phosphorylation (GO:0001934)

Organism: Danio rerio
Source: FishEnrichr library GO Biological Process 2018
Set type: genes annotated to a Gene Ontology biological process

Genes (51):
adcyap1a, adcyap1b, admp, aplnra, bmp10, bmp15, bmp16, bmp3, bmp4, bmp5, bmp8a, ccnc, ccnh, ccnk, efna5b, epha3, epha4a, epha4b, epha4l, epha6, epha7, epha8, fmr1, gdf10a, gdf10b,
gdf6a, gdf6b, hgfa, igf1ra, igf1rb, inhbaa, inhbab, insra, insrb, kdrl, ltk, mertka, musk, ntrk2a, ntrk2b, ntrk3a, ntrk3b, pdgfd, pgfb, rack1, ror1, ror2, ros1, ryk, spaw,
tek
